# TRABD

Organism: Homo sapiens
Source: miEAA, NPInter mature

microRNAs (6):
hsa-miR-500b-5p hsa-miR-186-3p hsa-miR-3184-3p hsa-miR-135b-5p hsa-miR-362-5p hsa-miR-744-3p
